Organism: Xenopus laevis
Source: Alliance of Genome Resources disease annotations
Evidence codes: IEA electronic annotation

Associated genes (5):
- mfrp.L (membrane frizzled-related protein L homeolog): implicated via orthology, IEA based on MFRP (Hsa)
- myrf.L (myelin regulatory factor L homeolog): implicated via orthology, IEA based on MYRF (Hsa)
- myrf.S (myelin regulatory factor S homeolog): implicated via orthology, IEA based on MYRF (Hsa)
- tmem98.L (transmembrane protein 98 L homeolog): implicated via orthology, IEA based on TMEM98 (Hsa)
- tmem98.S (transmembrane protein 98 S homeolog): implicated via orthology, IEA based on TMEM98 (Hsa)

Disease: nanophthalmos
A microphthalmia that is characterized by a small eye with a short axial length, severe hyperopia, an elevated lens/eye ratio, and a high incidence of angle-closure glaucoma.
Identifier: DOID:0080634
Synonyms: nanophthalmia
Parent terms: is a microphthalmia
